Gtf2i (general transcription factor II I)
Mus musculus, TFLink, small-scale evidence

Targets (17):
- Igh (immunoglobulin heavy chain complex): inferred by curator [TRRUST]; PMID 19214191, 29087512; inferred by curator [TRRUST]; PMID 19214191, 29087512
- Cfdp1 (craniofacial development protein 1): inferred by curator [TRRUST]; PMID 29087512, 20500075
- Dlk1 (delta like non-canonical Notch ligand 1): inferred by curator [TRRUST]; PMID 17041962, 29087512
- Ccnd1 (cyclin D1): inferred by curator [TRRUST]; PMID 16314517, 29087512
- Akap12 (A kinase anchor protein 12): inferred by curator [TRRUST]; PMID 29087512, 20568114
- Folr1 (folate receptor alpha): inferred by curator [TRRUST]; PMID 17041962, 29087512
- Ccl7 (C-C motif chemokine ligand 7): inferred by curator [TRRUST]; PMID 17041962, 29087512
- Fos (Fos proto-oncogene, AP-1 transcription factor subunit): inferred by curator [TRRUST]; PMID 11934902, 11313464, 9584171, 29087512, 10648599
- Nsd1 (nuclear receptor-binding SET-domain protein 1): inferred by curator [TRRUST]; PMID 29087512, 20500075
- Tgfbr2 (transforming growth factor, beta receptor II): inferred by curator [TRRUST]; PMID 17041962, 29087512
- Sec23a (SEC23 homolog A, COPII coat complex component): inferred by curator [TRRUST]; PMID 29087512, 20500075
- Csrp2 (cysteine and glycine-rich protein 2): inferred by curator [TRRUST]; PMID 17041962, 29087512
- Tgfb2 (transforming growth factor, beta 2): inferred by curator [TRRUST]; PMID 17041962, 29087512
- Hspa5 (heat shock protein family A (Hsp70) member 5): inferred by curator [TRRUST]; PMID 24933421, 29087512
- Id1 (inhibitor of DNA binding 1, HLH protein): inferred by curator [TRRUST]; PMID 19424179, 29087512
- Igh-VJ558 (immunoglobulin heavy chain (J558 family)): inferred by curator [TRRUST]; PMID 19214191, 29087512
- Gsc (goosecoid homeobox): inferred by curator [TRRUST]; PMID 29087512, 16055724
